Organism: Macaca mulatta
Source: Gene Ontology annotations
Aspect: molecular function
Evidence codes: IBA biological aspect of ancestor; IEA electronic annotation; ISS sequence or structural similarity

Genes annotated directly (4):
- HNRNPA1 (heterogeneous nuclear ribonucleoprotein A1): enables, IEA; ISS
- LOC114669849: enables, IBA
- SPOUT1 (SPOUT domain containing methyltransferase 1): enables, IBA
- TRIM71 (tripartite motif containing 71): enables, IBA; IEA

Genes annotated directly: enables, IEA (17):
AGO2 DDX21 ELAVL1 FMR1 HNRNPA2B1 MATR3 PNPT1 PUM1 PUM2 RBM10 RC3H1 SOCS3 SOX4 TARBP2 TUT7 ZC3H10 ZC3H12A

Genes annotated directly: enables, IEA; IBA (5):
- ZC3H7B (zinc finger CCCH-type containing 7B)
- AGO4 (argonaute RISC component 4)
- AGO3 (argonaute RISC catalytic component 3)
- ZC3H7A (zinc finger CCCH-type containing 7A)
- AGO1 (argonaute RISC component 1)

GO term: miRNA binding
Binding to a microRNA, a 21-23 nucleotide RNA that is processed from a stem-loop RNA precursor (pre-miRNA) that is encoded within plant and animal genomes.
Identifier: GO:0035198
Synonyms: microRNA binding
Parent terms: is a regulatory RNA binding
